Organism: Mus musculus
Source: Enrichr library MGI Mammalian Phenotype 2017
Set type: genes associated with a phenotype

Genes (9):
Arid5b, Des, Hoxd13, Ihh, Kl, Sgpl1, Shh, Tiparp, Zfp950

Set: MP:0000767 abnormal smooth muscle morphology
